# URM1 activating enzyme activity

Organism: Schizosaccharomyces pombe
Source: Gene Ontology annotations
Aspect: molecular function
Evidence codes: IBA biological aspect of ancestor

Catalysis of the activation of the small ubiquitin-related modifier URM1, through the formation of an ATP-dependent high-energy thiolester bond.

Genes annotated directly (1):
- uba42 (thiosulfate sulfurtransferase): enables, IBA

Identifier: GO:0042292
Parent terms: is a ubiquitin-like modifier activating enzyme activity
